kinetochore microtubule
Danio rerio, Gene Ontology annotations

Any of the spindle microtubules that attach to the kinetochores of chromosomes by their plus ends, and maneuver the chromosomes during mitotic or meiotic chromosome segregation.

Identifier: GO:0005828
Synonyms: pole-to-kinetochore microtubule
Parent terms: is a spindle microtubule
Aspect: cellular component
Evidence codes: IBA biological aspect of ancestor

Genes annotated directly (1):
- kntc1 (kinetochore associated 1): is active in, IBA
